COMPARTMENTS Text-mining Protein Localization Evidence Scores 2025
Organism: Homo sapiens
Source: Harmonizome
Gene-cellular compartment co-occurrence scores from text-mining biomedical abstracts

## Cyanosome
Genes: LTK, DCT, MITF, TYR, POMC

## Mannosome
A specialised tubular organelle, assembled in hexagonal bundles within an external membrane. Mannosomes are specific to molluscs and are thought to be involved in a general stress reaction. (Gene Ontology, GO_0042580)
Genes: XDH, SORD, HSPA4

## RNA polymerase III transcription repressor complex
Genes: MAF1, RBM15, GSN, LYZ

